Organism: Homo sapiens
Source: HGNC gene groups

Members (3):
- SKIC8 (SKI8 subunit of superkiller complex)
- SKIC2 (SKI2 subunit of superkiller complex)
- SKIC3 (SKI3 subunit of superkiller complex)

Gene group: SKI complex subunits
References: PMID:32006463.
Identifier: HGNC group 2119
